inner ear receptor cell stereocilium organization
Bos taurus, Gene Ontology annotations

A process that is carried out at the cellular level which results in the assembly, arrangement of constituent parts, or disassembly of a stereocilium. A stereocilium is an actin-based protrusion from the apical surface of inner ear receptor cells.

Identifier: GO:0060122
Synonyms: inner ear hair cell receptor stereocilium organization; inner ear receptor stereocilium organisation
Parent terms: is a neuron projection development; part of inner ear receptor cell development
Child terms with annotated genes: auditory receptor cell stereocilium organization (5); vestibular receptor cell stereocilium organization (1); stereocilium maintenance (1)
Aspect: biological process
Evidence codes: IBA biological aspect of ancestor; IEA electronic annotation

Genes annotated directly (4):
- GRXCR1 (glutaredoxin and cysteine rich domain containing 1): involved in, IBA; IEA
- IFT88 (intraflagellar transport 88): involved in, IBA
- TSKU (tsukushi, small leucine rich proteoglycan): involved in, IEA
- USH1C (USH1 protein network component harmonin): involved in, IBA

Further genes annotated to more specific terms (5):
- MYO3B (myosin IIIB)
- PLS1 (plastin 1)
- SOD1 (superoxide dismutase 1)
- TPRN (taperin)
- WHRN (whirlin)
